GO term: regulation of atrial cardiac muscle cell membrane depolarization
Species: Mus musculus
Database: Gene Ontology annotations
Description: Any process that modulates the establishment or extent of a membrane potential in the depolarizing direction away from the resting potential in an atrial cardiomyocyte.
Identifier: GO:0060371
Synonyms: regulation of atrial cardiac muscle cell depolarization; regulation of atrial cardiomyocyte membrane depolarization
Parent terms: is a regulation of membrane depolarization
Aspect: biological process
Evidence codes: IBA biological aspect of ancestor; IEA electronic annotation; IGI genetic interaction; IMP mutant phenotype; ISO sequence orthology

Genes annotated directly (10):
- Cacna1g (calcium channel, voltage-dependent, T type, alpha 1G subunit): acts upstream of or within, IMP (occurs in sinoatrial node) PMID:16690884
- Fhl1 (four and a half LIM domains 1): involved in, ISO
- Gja1 (gap junction protein, alpha 1): acts upstream of or within, IMP PMID:10969038
- Gja5 (gap junction protein, alpha 5): acts upstream of or within, IMP PMID:10515563; IMP PMID:10969038; IMP PMID:9501070 | involved in, IEA; ISO
- Scn10a (sodium channel, voltage-gated, type X, alpha): acts upstream of or within, IMP PMID:20062061 | involved in, IBA; IEA; ISO
- Scn1b (sodium channel, voltage-gated, type I, beta): involved in, IEA; ISO
- Scn2b (sodium channel, voltage-gated, type II, beta): involved in, IEA; ISO
- Scn3b (sodium channel, voltage-gated, type III, beta): involved in, IMP PMID:19796257; IEA; ISO
- Scn5a (sodium channel, voltage-gated, type V, alpha): involved in, IBA; IEA; ISO
- Tbx5 (T-box 5): acts upstream of positive effect, IGI with Scn5a PMID:22728936
